# SOGA1

Organism: Homo sapiens
Source: Harmonizome dataset Pathway Commons Protein-Protein Interactions
Set type: interacting protein
Association: protein-protein associations from low-throughput or high-throughput protein-protein interaction data
Measurement: association by data aggregation

suppressor of glucose, autophagy associated 1.  (NCBI Entrez Gene Database, 140710)

Genes (32):
- ANXA2 (annexin A2)
- ARHGEF2 (Rho/Rac guanine nucleotide exchange factor 2)
- CDC42 (cell division cycle 42)
- CIP2A (cellular inhibitor of PP2A)
- CYFIP1 (cytoplasmic FMR1 interacting protein 1)
- DOCK7 (dedicator of cytokinesis 7)
- FLT1 (fms related receptor tyrosine kinase 1)
- KCTD20 (potassium channel tetramerization domain containing 20)
- MARK4 (microtubule affinity regulating kinase 4)
- MYBBP1A (MYB binding protein 1a)
- MYO18A (myosin XVIIIA)
- PLEKHA5 (pleckstrin homology domain containing A5)
- PNMA1 (PNMA family member 1)
- PNMA2 (PNMA family member 2)
- PPP2CB (protein phosphatase 2 catalytic subunit beta)
- PPP2R1A (protein phosphatase 2 scaffold subunit Aalpha)
- PRKCI (protein kinase C iota)
- RNF41 (ring finger protein 41)
- ROBO4 (roundabout guidance receptor 4)
- S100A9 (S100 calcium binding protein A9)
- SCARB1 (scavenger receptor class B member 1)
- SERPINB12 (serpin family B member 12)
- SIRT7 (sirtuin 7)
- SMARCA4 (SWI/SNF related BAF chromatin remodeling complex subunit ATPase 4)
- TMC4 (transmembrane channel like 4)
- TMCO4 (transmembrane and coiled-coil domains 4)
- TMEM245 (transmembrane protein 245)
- TUBG1 (tubulin gamma 1)
- UBC (ubiquitin C)
- USP7 (ubiquitin specific peptidase 7)
- USP9X (ubiquitin specific peptidase 9 X-linked)
- YWHAH (tyrosine 3-monooxygenase/tryptophan 5-monooxygenase activation protein eta)

Link: http://www.ncbi.nlm.nih.gov/gene/140710
